alcohol dependence
Xenopus laevis, Alliance of Genome Resources disease annotations

A substance dependence that is characterized by tolerance, withdrawal symptoms, increasing use, persistent desire to decrease consumption, time spent obtaining or recovering from alcohol caused by a physical and psychological dependence on alcohol.

Identifier: DOID:0050741
Synonyms: alcohol addiction; alcoholism
Parent terms: is a Alcohol-Related Disorders; is a substance dependence
Evidence codes: IEA electronic annotation

Associated genes (149):
- oprk1.S (opioid receptor kappa 1 S homeolog): implicated via orthology, IEA based on OPRK1 (Hsa)
- creb1.L (cAMP responsive element binding protein 1 L homeolog): implicated via orthology, IEA based on CREB1 (Hsa)
- prl.L (prolactin, gene 1 L homeolog): marker via orthology, IEA based on PRL (Hsa)
- avp.L (arginine vasopressin L homeolog): marker via orthology, IEA based on AVP (Hsa)
- cpe.L (carboxypeptidase E L homeolog): implicated via orthology, IEA based on CPE (Hsa)
- adh1c.L (alcohol dehydrogenase 1C (class I), gamma polypeptide L homeolog): implicated via orthology, IEA based on ADH1C (Hsa)
- ngf.L (nerve growth factor L homeolog): marker via orthology, IEA based on NGF (Hsa)
- bmal2.S (basic helix-loop-helix ARNT like 2 S homeolog): implicated via orthology, IEA based on BMAL2 (Hsa)
- ccser1.L (coiled-coil serine rich protein 1 L homeolog): implicated via orthology, IEA based on CCSER1 (Hsa)
- hmgb1.L (high mobility group box 1 L homeolog): marker via orthology, IEA based on HMGB1 (Hsa)
- gstt1.L (glutathione S-transferase theta 1 L homeolog): implicated via orthology, IEA based on GSTT1 (Hsa)
- camk4.L (calcium/calmodulin-dependent protein kinase IV L homeolog): implicated via orthology, IEA based on CAMK4 (Hsa)
- adh1b.S (alcohol dehydrogenase 1B (class I), beta polypeptide S homeolog): implicated via orthology, IEA based on ADH1B (Hsa)
- npy2r.S (neuropeptide Y receptor Y2 S homeolog): implicated via orthology, IEA based on NPY2R (Hsa)
- bptf.L (bromodomain PHD finger transcription factor L homeolog): implicated via orthology, IEA based on BPTF (Hsa)
- drd4.S (dopamine receptor D4 S homeolog): implicated via orthology, IEA based on DRD4 (Hsa)
- grin2a.S (glutamate receptor, ionotropic, N-methyl D-aspartate 2A S homeolog): implicated via orthology, IEA based on GRIN2A (Hsa)
- bdnf.S (brain-derived neurotrophic factor S homeolog): implicated via orthology, IEA based on BDNF (Hsa)
- grm8l.S (glutamate receptor, metabotropic 8 like S homeolog): implicated via orthology, IEA based on GRM8 (Hsa)
- gabra2.S (gamma-aminobutyric acid (GABA) A receptor, apha 2 S homeolog): implicated via orthology, IEA based on GABRA2 (Hsa)
- gabrb3.L (gamma-aminobutyric acid (GABA) A receptor, beta 3 L homeolog): implicated via orthology, IEA based on GABRB3 (Hsa)
- gabrg2.S (gamma-aminobutyric acid (GABA) A receptor, gamma 2 S homeolog): implicated via orthology, IEA based on GABRG2 (Hsa)
- slc6a4l.S (solute carrier family 6 (neurotransmitter transporter), member 4 like S homeolog): implicated via orthology, IEA based on SLC6A4 (Hsa)
- gad1.L (glutamate decarboxylase 1 L homeolog): implicated via orthology, IEA based on GAD1 (Hsa)
- nrxn3.L (neurexin 3 L homeolog): implicated via orthology, IEA based on NRXN3 (Hsa)
- srd5a1.S (steroid-5-alpha-reductase, alpha polypeptide 1 (3-oxo-5 alpha-steroid delta 4-dehydrogenase alpha 1) S homeolog): implicated via orthology, IEA based on SRD5A1 (Hsa)
- slc6a4l.L (solute carrier family 6 (neurotransmitter transporter), member 4 like L homeolog): implicated via orthology, IEA based on SLC6A4 (Hsa)
- nrxn3.S (neurexin 3 S homeolog): implicated via orthology, IEA based on NRXN3 (Hsa)
- drd2.S (dopamine receptor D2 S homeolog): implicated via orthology, IEA based on DRD2 (Hsa)
- drd4.L (dopamine receptor D4 L homeolog): implicated via orthology, IEA based on DRD4 (Hsa)
- ncam1.S (neural cell adhesion molecule 1 S homeolog): implicated via orthology, IEA based on NCAM1 (Hsa)
- tacr3.S (tachykinin receptor 3 S homeolog): implicated via orthology, IEA based on TACR3 (Hsa)
- npy.L (neuropeptide Y L homeolog): implicated via orthology, IEA based on NPY (Hsa)
- rgs4.L (regulator of G-protein signaling 4 L homeolog): implicated via orthology, IEA based on RGS4 (Hsa)
- ahr.L (aryl hydrocarbon receptor L homeolog): marker via orthology, IEA based on AHR (Hsa)
- nkain2.L (Sodium/potassium transporting ATPase interacting 2 L homeolog): implicated via orthology, IEA based on NKAIN2 (Hsa)
- gabra2.L (gamma-aminobutyric acid (GABA) A receptor, apha 2 L homeolog): implicated via orthology, IEA based on GABRA2 (Hsa)
- nr3c1.S (nuclear receptor subfamily 3 group C member 1 S homeolog): implicated via orthology, IEA based on NR3C1 (Hsa)
- nrm.L (nurim L homeolog): implicated via orthology, IEA based on NRM (Hsa)
- htr1b.S (5-hydroxytryptamine (serotonin) receptor 1B, G protein-coupled S homeolog): implicated via orthology, IEA based on HTR1B (Hsa)
- ntrk2.S (neurotrophic receptor tyrosine kinase 2 S homeolog): implicated via orthology, IEA based on NTRK2 (Hsa)
- rgs4.S (regulator of G-protein signaling 4 S homeolog): implicated via orthology, IEA based on RGS4 (Hsa)
- grin2a.L (glutamate receptor, ionotropic, N-methyl D-aspartate 2A L homeolog): implicated via orthology, IEA based on GRIN2A (Hsa)
- ccser1.S (coiled-coil serine rich protein 1 S homeolog): implicated via orthology, IEA based on CCSER1 (Hsa)
- ago1.L (argonaute 1, RISC catalytic component L homeolog): implicated via orthology, IEA based on AGO1 (Hsa)
- alk.S (ALK receptor tyrosine kinase S homeolog): implicated via orthology, IEA based on ALK (Hsa)
- oprd1.S (opioid receptor delta 1 S homeolog): implicated via orthology, IEA based on OPRD1 (Hsa)
- tph2.S (tryptophan hydroxylase 2 S homeolog): implicated via orthology, IEA based on TPH2 (Hsa)
- comt.S (catechol-O-methyltransferase S homeolog): implicated via orthology, IEA based on COMT (Hsa)
- bdnf.L (brain-derived neurotrophic factor L homeolog): implicated via orthology, IEA based on BDNF (Hsa)
- slc6a4.L (solute carrier family 6 (neurotransmitter transporter), member 4 L homeolog): implicated via orthology, IEA based on SLC6A4 (Hsa)
- bmal1.S (basic helix-loop-helix ARNT like 1 S homeolog): implicated via orthology, IEA based on BMAL1 (Hsa)
- bmal1.L (basic helix-loop-helix ARNT like 1 L homeolog): implicated via orthology, IEA based on BMAL1 (Hsa)
- slc6a1.S (solute carrier family 6 (neurotransmitter transporter), member 1 S homeolog): implicated via orthology, IEA based on SLC6A1 (Hsa)
- ankk1.L (ankyrin repeat and kinase domain containing 1 L homeolog): implicated via orthology, IEA based on ANKK1 (Hsa)
- alk.L (ALK receptor tyrosine kinase L homeolog): implicated via orthology, IEA based on ALK (Hsa)
- gabbr1.L (gamma-aminobutyric acid (GABA) B receptor, 1 L homeolog): implicated via orthology, IEA based on GABBR1 (Hsa)
- angpt1.S (angiopoietin 1 S homeolog): implicated via orthology, IEA based on ANGPT1 (Hsa)
- hmgb1.S (high mobility group box 1 S homeolog): marker via orthology, IEA based on HMGB1 (Hsa)
- chrnb3.S (cholinergic receptor, nicotinic beta 3 S homeolog): implicated via orthology, IEA based on CHRNB3 (Hsa)
- rgs6.S (regulator of G-protein signaling 6 S homeolog): implicated via orthology, IEA based on RGS6 (Hsa)
- avp.S (arginine vasopressin S homeolog): marker via orthology, IEA based on AVP (Hsa)
- pde4b.S (phosphodiesterase 4B S homeolog): implicated via orthology, IEA based on PDE4B (Hsa)
- cyp2d6.S (ytochrome P450 family 2 subfamily D member 6 S homeolog): marker via orthology, IEA based on CYP2D6 (Hsa)
- camk4.S (calcium/calmodulin-dependent protein kinase IV S homeolog): implicated via orthology, IEA based on CAMK4 (Hsa)
- cpe.S (carboxypeptidase E S homeolog): implicated via orthology, IEA based on CPE (Hsa)
- gdnf.L (glial cell derived neurotrophic factor L homeolog): marker via orthology, IEA based on GDNF (Hsa)
- pknox2.S (PBX/knotted 1 homeobox 2 S homeolog): implicated via orthology, IEA based on PKNOX2 (Hsa)
- pomc.S (proopiomelanocortin S homeolog): implicated via orthology, IEA based on POMC (Hsa)
- chrnb3.L (cholinergic receptor, nicotinic beta 3 L homeolog): implicated via orthology, IEA based on CHRNB3 (Hsa)
- prl.2.S (prolactin, gene 2 S homeolog): marker via orthology, IEA based on PRL (Hsa)
- ar.L (androgen receptor L homeolog): implicated via orthology, IEA based on AR (Hsa)
- ntrk2.L (neurotrophic receptor tyrosine kinase 2 L homeolog): implicated via orthology, IEA based on NTRK2 (Hsa)
- cck.L (cholecystokinin L homeolog): implicated via orthology, IEA based on CCK (Hsa)
- lep.S (leptin S homeolog): marker via orthology, IEA based on LEP (Hsa) | implicated via orthology, IEA based on LEP (Hsa)
- oxtr.L (oxytocin receptor L homeolog): implicated via orthology, IEA based on OXTR (Hsa)
- fyn.S (FYN proto-oncogene, Src family tyrosine kinase S homeolog): implicated via orthology, IEA based on FYN (Hsa)
- gad1.S (glutamate decarboxylase 1 S homeolog): implicated via orthology, IEA based on GAD1 (Hsa)
- adh1c.S (alcohol dehydrogenase 1C (class I), gamma polypeptide S homeolog): implicated via orthology, IEA based on ADH1C (Hsa)
- adcyap1.S (adenylate cyclase activating polypeptide 1 (pituitary) S homeolog): implicated via orthology, IEA based on ADCYAP1 (Hsa)
- kcnb2.L (potassium channel, voltage gated Shab related subfamily B, member 2 L homeolog): implicated via orthology, IEA based on KCNB2 (Hsa)
- htr1a.S (5-hydroxytryptamine (serotonin) receptor 1A, G protein-coupled S homeolog): implicated via orthology, IEA based on HTR1A (Hsa)
- gad1.2.S (glutamate decarboxylase 1 (brain, 67kDa), gene 2 S homeolog): implicated via orthology, IEA based on GAD1 (Hsa)
- ncam1.L (neural cell adhesion molecule 1 L homeolog): implicated via orthology, IEA based on NCAM1 (Hsa)
- angpt1.L (angiopoietin 1 L homeolog): implicated via orthology, IEA based on ANGPT1 (Hsa)
- prl.2.L (prolactin, gene 2 L homeolog): marker via orthology, IEA based on PRL (Hsa)
- pknox2.L (PBX/knotted 1 homeobox 2 L homeolog): implicated via orthology, IEA based on PKNOX2 (Hsa)
- htr3a.S (5-hydroxytryptamine (serotonin) receptor 3A, ionotropic S homeolog): implicated via orthology, IEA based on HTR3A (Hsa) | marker via orthology, IEA based on HTR3A (Hsa)
- dgcr8.L (DGCR8 microprocessor complex subunit L homeolog): implicated via orthology, IEA based on DGCR8 (Hsa)
- gabbr1.S (gamma-aminobutyric acid (GABA) B receptor, 1 S homeolog): implicated via orthology, IEA based on GABBR1 (Hsa)
- ttc12.L (tetratricopeptide repeat domain 12 L homeolog): implicated via orthology, IEA based on TTC12 (Hsa)
- tlr2.L (toll like receptor 2 L homeolog): marker via orthology, IEA based on TLR2 (Hsa)
- npy.S (neuropeptide Y S homeolog): implicated via orthology, IEA based on NPY (Hsa)
- tacr3.L (tachykinin receptor 3 L homeolog): implicated via orthology, IEA based on TACR3 (Hsa)
- ahr.S (aryl hydrocarbon receptor S homeolog): marker via orthology, IEA based on AHR (Hsa)
- lep.L (leptin L homeolog): marker via orthology, IEA based on LEP (Hsa) | implicated via orthology, IEA based on LEP (Hsa)
- slc6a2.S (solute carrier family 6 member 2 S homeolog): implicated via orthology, IEA based on SLC6A2 (Hsa)
- kcnb2.S (potassium channel, voltage gated Shab related subfamily B, member 2 S homeolog): implicated via orthology, IEA based on KCNB2 (Hsa)
- comt.L (catechol-O-methyltransferase L homeolog): implicated via orthology, IEA based on COMT (Hsa)
- adcyap1.L (adenylate cyclase activating polypeptide 1 (pituitary) L homeolog): implicated via orthology, IEA based on ADCYAP1 (Hsa)
- oprd1.L (opioid receptor delta 1 L homeolog): implicated via orthology, IEA based on OPRD1 (Hsa)
- oprm1.L (opioid receptor, mu 1 L homeolog): implicated via orthology, IEA based on OPRM1 (Hsa)
- bptf.S (bromodomain PHD finger transcription factor S homeolog): implicated via orthology, IEA based on BPTF (Hsa)
- adra2a.S (adrenoceptor alpha 2A S homeolog): implicated via orthology, IEA based on ADRA2A (Hsa)
- gad1.2.L (glutamate decarboxylase 1 (brain, 67kDa), gene 2 L homeolog): implicated via orthology, IEA based on GAD1 (Hsa)
- npy2r.L (neuropeptide Y receptor Y2 L homeolog): implicated via orthology, IEA based on NPY2R (Hsa)
- htr2a.L (5-hydroxytryptamine (serotonin) receptor 2A, G protein-coupled L homeolog): implicated via orthology, IEA based on HTR2A (Hsa)
- aldh2.L (aaldehyde dehydrogenase 2 family member L homeolog): implicated via orthology, IEA based on ALDH2 (Hsa)
- adh4.L (alcohol dehydrogenase 4 (class II), pi polypeptide L homeolog): implicated via orthology, IEA based on ADH4 (Hsa)
- pde4b.L (phosphodiesterase 4B L homeolog): implicated via orthology, IEA based on PDE4B (Hsa)
- gabrg2.L (gamma-aminobutyric acid (GABA) A receptor, gamma 2 L homeolog): implicated via orthology, IEA based on GABRG2 (Hsa)
- adra2a.L (adrenoceptor alpha 2A L homeolog): implicated via orthology, IEA based on ADRA2A (Hsa)
- htr2a.S (5-hydroxytryptamine (serotonin) receptor 2A, G protein-coupled S homeolog): implicated via orthology, IEA based on HTR2A (Hsa)
- gad2.L (glutamate decarboxylase 2 L homeolog): implicated via orthology, IEA based on GAD2 (Hsa)
- comt.2.S (catechol-O-methyltransferase gene 2 S homeolog): implicated via orthology, IEA based on COMT (Hsa)
- fyn.L (FYN proto-oncogene, Src family tyrosine kinase L homeolog): implicated via orthology, IEA based on FYN (Hsa)
- tlr2.S (toll like receptor 2 S homeolog): marker via orthology, IEA based on TLR2 (Hsa)
- oxtr.S (oxytocin receptor S homeolog): implicated via orthology, IEA based on OXTR (Hsa)
- ago1.S (argonaute 1, RISC catalytic component S homeolog): implicated via orthology, IEA based on AGO1 (Hsa)
- pomc.L (proopiomelanocortin L homeolog): implicated via orthology, IEA based on POMC (Hsa)
- gdnf.S (glial cell derived neurotrophic factor S homeolog): marker via orthology, IEA based on GDNF (Hsa)
- fmn1.L (formin 1 L homeolog): implicated via orthology, IEA based on FMN1 (Hsa)
- ngf.S (nerve growth factor S homeolog): marker via orthology, IEA based on NGF (Hsa)
- ago2.S (argonaute 2, RISC catalytic component S homeolog): implicated via orthology, IEA based on AGO2 (Hsa)
- cck.S (cholecystokinin S homeolog): implicated via orthology, IEA based on CCK (Hsa)
- gemin4.L (gem nuclear organelle associated protein 4 L homeolog): implicated via orthology, IEA based on GEMIN4 (Hsa)
- per2.L (period circadian regulator 2 L homeolog): marker via orthology, IEA based on PER2 (Hsa)
- akr1c3.L (aldo-keto reductase family 1, member C3 L homeolog): implicated via orthology, IEA based on AKR1C3 (Hsa)
- tlr3.L (toll like receptor 3 L homeolog): marker via orthology, IEA based on TLR3 (Hsa)
- npy2rl.S (neuropeptide Y receptor Y2 like S homeolog): implicated via orthology, IEA based on NPY2R (Hsa)
- slc6a4.S (solute carrier family 6 (neurotransmitter transporter), member 4 S homeolog): implicated via orthology, IEA based on SLC6A4 (Hsa)
- htr1b.L (5-hydroxytryptamine (serotonin) receptor 1B, G protein-coupled L homeolog): implicated via orthology, IEA based on HTR1B (Hsa)
- vwf.L (von Willebrand factor L homeolog): marker via orthology, IEA based on VWF (Hsa)
- htr1a.L (5-hydroxytryptamine (serotonin) receptor 1A, G protein-coupled L homeolog): implicated via orthology, IEA based on HTR1A (Hsa)
- creb1.S (cAMP responsive element binding protein 1 S homeolog): implicated via orthology, IEA based on CREB1 (Hsa)
- sigmar1.L (sigma non-opioid intracellular receptor 1 L homeolog): implicated via orthology, IEA based on SIGMAR1 (Hsa)
- prl.S (prolactin, gene 1 S homeolog): marker via orthology, IEA based on PRL (Hsa)
- oprm1.S (opioid receptor, mu 1 S homeolog): implicated via orthology, IEA based on OPRM1 (Hsa)
- cartpt.L (CART prepropeptide L homeolog): implicated via orthology, IEA based on CARTPT (Hsa)
- oprk1.L (opioid receptor kappa 1 L homeolog): implicated via orthology, IEA based on OPRK1 (Hsa)
- rgs6.L (regulator of G-protein signaling 6 L homeolog): implicated via orthology, IEA based on RGS6 (Hsa)
- htr3a.L (5-hydroxytryptamine (serotonin) receptor 3A, ionotropic L homeolog): implicated via orthology, IEA based on HTR3A (Hsa) | marker via orthology, IEA based on HTR3A (Hsa)
- drd2.L (dopamine receptor D2 L homeolog): implicated via orthology, IEA based on DRD2 (Hsa)
- ago2.L (argonaute 2, RISC catalytic component L homeolog): implicated via orthology, IEA based on AGO2 (Hsa)
- nr3c1.L (nuclear receptor subfamily 3 group C member 1 L homeolog): implicated via orthology, IEA based on NR3C1 (Hsa)
- gabrb3.S (gamma-aminobutyric acid (GABA) A receptor, beta 3 S homeolog): implicated via orthology, IEA based on GABRB3 (Hsa)
- adh1b.L (alcohol dehydrogenase 1B (class I), beta polypeptide L homeolog): implicated via orthology, IEA based on ADH1B (Hsa)
- bmal2.L (basic helix-loop-helix ARNT like 2 L homeolog): implicated via orthology, IEA based on BMAL2 (Hsa)
- tph2.L (tryptophan hydroxylase 2 L homeolog): implicated via orthology, IEA based on TPH2 (Hsa)
